microRNA set: positive regulation of nodal signaling pathway involved in determination of lateral mesoderm left/right asymmetry (GO:1900224)
Species: Homo sapiens
Database: miEAA, GO Annotations indirect mature

microRNAs (102):
- hsa-miR-4666a-3p
- hsa-miR-378a-5p
- hsa-miR-192-3p
- hsa-miR-27b-3p
- hsa-let-7b-3p
- hsa-miR-548g-3p
- hsa-miR-4313
- hsa-miR-3194-5p
- hsa-miR-3660
- hsa-miR-145-5p
- hsa-miR-5702
- hsa-miR-6744-3p
- hsa-miR-2115-3p
- hsa-miR-6072
- hsa-miR-205-5p
- hsa-miR-4691-5p
- hsa-miR-6875-3p
- hsa-miR-196a-3p
- hsa-miR-181a-5p
- hsa-miR-6720-5p
- hsa-miR-1236-3p
- hsa-miR-4778-3p
- hsa-miR-5089-3p
- hsa-miR-505-3p
- hsa-miR-4789-5p
- hsa-miR-6792-3p
- hsa-miR-15b-5p
- hsa-miR-103a-2-5p
- hsa-miR-212-3p
- hsa-miR-6892-3p
- hsa-miR-1200
- hsa-miR-6749-3p
- hsa-miR-8485
- hsa-miR-27a-3p
- hsa-miR-1266-3p
- hsa-miR-6810-3p
- hsa-miR-18b-5p
- hsa-miR-361-5p
- hsa-miR-329-3p
- hsa-miR-148a-3p
- hsa-miR-7152-5p
- hsa-miR-652-3p
- hsa-let-7g-5p
- hsa-miR-503-5p
- hsa-miR-6891-3p
- hsa-miR-642a-5p
- hsa-miR-18a-5p
- hsa-miR-2277-3p
- hsa-miR-300
- hsa-miR-944
- hsa-miR-484
- hsa-miR-548av-3p
- hsa-miR-203a-3p
- hsa-miR-374a-3p
- hsa-miR-6512-3p
- hsa-let-7f-1-3p
- hsa-let-7a-3p
- hsa-miR-877-3p
- hsa-miR-486-5p
- hsa-miR-362-3p
- hsa-miR-1228-3p
- hsa-miR-1324
- hsa-miR-6858-3p
- hsa-miR-125a-5p
- hsa-miR-4526
- hsa-miR-4502
- hsa-miR-122-5p
- hsa-miR-132-3p
- hsa-miR-381-3p
- hsa-miR-371a-5p
- hsa-miR-155-5p
- hsa-miR-106a-3p
- hsa-miR-206
- hsa-miR-4438
- hsa-miR-503-3p
- hsa-miR-3613-3p
- hsa-miR-5586-5p
- hsa-miR-624-3p
- hsa-miR-1185-1-3p
- hsa-miR-200a-3p
- hsa-miR-324-5p
- hsa-miR-6501-5p
- hsa-miR-495-5p
- hsa-miR-1267
- hsa-miR-128-3p
- hsa-miR-323a-3p
- hsa-let-7f-2-3p
- hsa-miR-937-5p
- hsa-miR-372-5p
- hsa-miR-6801-3p
- hsa-miR-98-3p
- hsa-miR-4469
- hsa-miR-1185-2-3p
- hsa-miR-188-5p
- hsa-miR-3943
- hsa-miR-146a-5p
- hsa-miR-6815-3p
- hsa-miR-5680
- hsa-miR-4757-5p
- hsa-miR-200b-3p
- hsa-miR-2276-5p
- hsa-miR-425-5p
